Set: dependant
Species: Homo sapiens
Database: Harmonizome dataset GeneRIF Biological Term Annotations
Set type: biological term
Association: gene-biological term associations from literature-supported statements describing functions of genes
Measurement: association by literature curation

Genes (13):
- BACE1 (beta-secretase 1)
- BCL2 (BCL2 apoptosis regulator)
- CFHR1 (complement factor H related 1)
- CYP24A1 (cytochrome P450 family 24 subfamily A member 1)
- EIF2AK2 (eukaryotic translation initiation factor 2 alpha kinase 2)
- EIF2S1 (eukaryotic translation initiation factor 2 subunit alpha)
- FOXO3 (forkhead box O3)
- HCRT (hypocretin neuropeptide precursor)
- HDAC2 (histone deacetylase 2)
- HSPA7 (heat shock protein family A (Hsp70) member 7 (pseudogene))
- IL1A (interleukin 1 alpha)
- NOS3 (nitric oxide synthase 3)
- TNF (tumor necrosis factor)
